U1 snRNP
Schizosaccharomyces pombe, Gene Ontology annotations

A ribonucleoprotein complex that contains small nuclear RNA U1, a heptameric ring of Sm proteins, as well as several proteins that are unique to the U1 snRNP, most of which remain associated with the U1 snRNA both while the U1 snRNP is free or assembled into a series of spliceosomal complexes.

Identifier: GO:0005685
Synonyms: snRNP U1
Parent terms: is a spliceosomal snRNP complex
Aspect: cellular component
Evidence codes: IBA biological aspect of ancestor; IDA direct assay; IEA electronic annotation; ISO sequence orthology

Genes annotated directly (17):
- usp103 (U1 snRNP-associated protein Usp103): part of, IDA PMID:17264129; IEA; IBA
- sme1 (Sm snRNP core protein Sme1): part of, IDA PMID:17264129; IDA PMID:21386897; IBA
- usp109 (U1 snRNP-associated protein Usp109): part of, IDA PMID:17264129
- luc7 (U1 snRNP-associated protein Luc7): part of, IDA PMID:17264129; IDA PMID:21386897; IEA; IBA
- prp39 (U1 snRNP-associated protein Prp39): part of, IDA PMID:17264129; IBA
- smb1 (Sm snRNP core protein Smb1): part of, IDA PMID:17264129; IDA PMID:21386897; IBA
- usp107 (U1 snRNP-associated protein Usp107): part of, IDA PMID:17264129
- smd1 (Sm snRNP core protein Smd1): part of, IDA PMID:17264129; IDA PMID:21386897; IBA
- prp40 (U1 snRNP-associated protein Prp40): part of, IDA PMID:17264129; IBA
- smd3 (Sm snRNP core protein Smd3): part of, IDA PMID:17264129; IDA PMID:21386897; IBA; IEA
- smf1 (Sm snRNP core protein Smf1): part of, IDA PMID:17264129; IDA PMID:21386897; IBA; IEA
- smd2 (Sm snRNP core protein Smd2): part of, IDA PMID:17264129; IDA PMID:21386897; IBA; IEA
- usp101 (U1 snRNP-associated protein Usp101): part of, IDA PMID:17264129; IBA
- usp108 (U1 snRNP-associated protein Usp108): part of, IDA PMID:17264129; IBA
- usp102 (U1 snRNP-associated protein Usp102): part of, IDA PMID:17264129; IBA
- cxr1 (splicing factor Cxr1): part of, ISO
- smg1 (Sm snRNP core protein Smg1): part of, IDA PMID:17264129; IDA PMID:21386897; IBA
